PMC4982039 F1
Homo sapiens, Enrichr library PFOCR Pathways 2023

Study: PMC4982039
Set type: genes read from a pathway figure of a published paper
Resource: https://pfocr.wikipathways.org/

Genes (11):
ADSS2, PDK1, IDH2, IDH1, ACO1, PCX, PC, ACO2, MAL, CIT, ADSL
